abnormal male germ cell physiology
Mus musculus, Mouse Genome Informatics, Mammalian Phenotype annotations of single-gene genotypes

any functional anomaly of male germ cells whether they are undifferentiated or fully differentiated

Identifier: MP:0020362
Parent terms: is a abnormal male reproductive system physiology; is a abnormal germ cell physiology
Child terms with annotated genes: abnormal male germ cell apoptosis (218)

Genes whose perturbation gives this phenotype (11):
- Aspm (abnormal spindle microtubule assembly): Aspm<em1Mama>/Aspm<em1Mama> PMID:34237032
- Bmi1 (Bmi1 proto-oncogene, polycomb ring finger): Bmi1<tm1Brn>/Bmi1<tm1Brn> PMID:29559852
- Cdk5rap2 (CDK5 regulatory subunit associated protein 2): Cdk5rap2<em1Mama>/Cdk5rap2<em1Mama> PMID:34237032
- Exd1 (exonuclease 3'-5' domain containing 1): Exd1<tm1Embrp>/Exd1<tm1Embrp> PMID:26669262
- Fbxo24 (F-box protein 24): Fbxo24<em1Syu>/Fbxo24<em1Syu> PMID:38470475
- Orai1 (ORAI calcium release-activated calcium modulator 1): Orai1<Gt(XL922)Byg>/Orai1<Gt(XL922)Byg> PMID:26969191
- Ptp4a2 (protein tyrosine phosphatase 4a2): Ptp4a2<Gt(AQ0673)Wtsi>/Ptp4a2<Gt(AQ0673)Wtsi> PMID:24371141
- Rpl39l (ribosomal protein L39-like): Rpl39l<em1Hqi>/Rpl39l<em1Hqi> PMID:34825148
- Tmc7 (transmembrane channel-like gene family 7): Tmc7<em1Zjl>/Tmc7<em1Zjl> PMID:39269275
- Tspyl5 (testis-specific protein, Y-encoded-like 5): Tspyl5<em1Yuya>/Tspyl5<em1Yuya> PMID:38185096
- Tssk3 (testis-specific serine kinase 3): Tssk3<em1Osb>/Tssk3<em1Osb> PMID:36306217

Further genes annotated to more specific terms (214):
dde, Cyp19a1, Tdrd1, Mael, Fasl, Fbxo47, Hoxa11, Bmp8b, Csnk2a2, Spata22, Egr4, Lancl1, Kpna6, Slx4, 4930447C04Rik, Zfp541, 1700102P08Rik, Rbm5, Rpl10l, Fbxo43, Hormad2, Chtf18, Bend2, Tesmin, Kdm3a,
Hipk4, Golga3, Hsp90aa1, Papolb, Kif18a, Cep70, Ankrd31, Stag3, Spag16, Boll, Arsa, Zc3hc1, Meiosin, Lhb, Vasn, Lhcgr, Zfp628, Tsc22d3, Rbmxl2, Eif4g3, Ahr, Bcl6, Bsg, Sun3, Endog,
Hspbp1, Pld6, Adrm1, Fancm, Sycp2, Nr1h3, Tbpl1, Xkr8, Ube2b, Tcfl5, Cep131, Rnf216, Pea15a, Ehd4, Cep250, Tsks, Adra1b, Cyp26b1, M1ap, Fanci, Dmrtb1, Morc2b, Guf1, Tex19.1, Cit,
Psme4, Shcbp1l, Trim41, Topaz1, Insl6, Nkapl, Vps13b, Cnot7, Hsf2, Mcm9, Shoc1, Etv5, Swsap1, Smc1b, Sirt1, Gtsf1, Cry1, Tas1r1, Stx2, Pum1, Mir202, Zmym3, Terb2, Ybx2, Cul4a,
Rara, Dkkl1, Mybl1, Mcph1, Rad21l, Ccdc34, Ccna1, Mtmr14, Mcm8, Pot1b, Tdrd9, Pold3, Dynlt2a1, Tdrd7, Tppp2, Gtf2a1, Rfx2, Terc, Bmyc, Ccdc181, Zbtb16, Dmrtc2, Alkbh5, Pick1, Piwil2,
Pramel13, Tsn, Bax, Hspa4, Bcl2l2, Msh5, Ddx4, Tmprss12, Lgals3, Nfe2l2, Syce1, Kdm4d, Hsf5, Gal3st1, Wfdc15a, Ppp2r1b, Plekha5, Sox30, Pramel1, Kctd19, Lrriq1, Mov10l1, H3f4, Brme1, Cfap65,
Ago4, Rad51ap2, Trp53, Osbp2, Prdx4, Rhox13, Ythdc2, Brdt, Elmo1, Ctcfl, Zfp148, Tent5c, Septin12, Cdkn2d, 1700028K03Rik, Ranbp9, Ddx25, Tert, Brd7, Btbd18, Limk2, Cpeb1, Ehd1, Atat1, Zdhhc19,
Gpat2, Ar, Ranbp1, Spink2, Cd59b, Phf13, Hormad1, Hip1, Tdrd6, Nxf2, Tasp1, Ndufa13, Fancb, Slc25a31, Safb, Axdnd1, Hmga2, Meiob, Hadh, Foxa3, Fanca, Actl7b, Terb1, Spast, Exo1,
Bmp8a, Spout1, Dcaf17, Tdrd5, Meioc, Setx, Ccin, Dnmt3c, Meig1, Galnt3, Scml2, Tent5d, Far1, Prr19
